# neuroaxonal dystrophy

Organism: Xenopus tropicalis
Source: Alliance of Genome Resources disease annotations
Evidence codes: IEA electronic annotation

A nonspecific term referring both to the pathologic finding of swelling of distal portions of axons in the brain and to disorders which feature this finding. Neuroaxonal dystrophy is seen in various genetic diseases, vitamin deficiencies, and aging. Infantile neuroaxonal dystrophy is an autosomal recessive disease characterized by arrested psychomotor development at 6 months to 2 years of age, ataxia, brain stem dysfunction, and quadriparesis. Juvenile and adult forms also occur. Pathologic findings include brain atrophy and widespread accumulation of axonal spheroids throughout the neuroaxis, peripheral nerves, and dental pulp. (From Davis & Robertson, Textbook of Neuropathology, 2nd ed, p927)

Associated genes (3):
- borcs7 (BLOC-1 related complex subunit 7): implicated via orthology, IEA based on Borcs7 (Mmu)
- naga (N-acetylgalactosaminidase, alpha-): implicated via orthology, IEA based on NAGA (Hsa)
- pla2g6 (phospholipase A2 group VI): implicated via orthology, IEA based on PLA2G6 (Hsa)

Further genes annotated to more specific terms (22):
c4h19orf12, coasy, crata, csf1r, dcakd, folr1, fthi, MGC75752, ndufab1, pank1, pank2, pank3, pank4, ppcdc, reps1, snca, sncb, sncg, tango2, wdr45, wipi1, wipi2

Identifier: DOID:2367
Synonyms: adult neuroaxonal dystrophy; juvenile neuroaxonal dystrophy; late infantile neuroaxonal dystrophy; neuroaxonal dystrophies
Parent terms: is a cerebral degeneration
Child terms with annotated genes: cerebral folate receptor alpha deficiency (1); CSF1R-related brain malformation and osteopetrosis (1); TANGO2-related metabolic encephalopathy and arrythmias (1); neurodegeneration with brain iron accumulation (20); Schindler disease type 1 (1)
